Organism: Danio rerio
Source: Alliance of Genome Resources curated wild-type expression
Aspect: zebrafish anatomy

Genes expressed here (11):
- wnt9b (wingless-type MMTV integration site family, member 9B): (Larval:Days 7-13, RT-PCR) PMID:17948314
- apoeb (apolipoprotein Eb): (Larval:Days 21-29, RNA in situ) PMID:10090147; (Larval:Days 7-13, RNA in situ) PMID:10090147
- bglap (bone gamma-carboxyglutamate protein): (Adult, RNA in situ) PMID:31383797
- shha (sonic hedgehog signaling molecule a): (Larval:Days 21-29, RNA in situ) PMID:9753672; (Larval:Days 21-29, RNA in situ) PMID:18833299; 1 more
- bmp4 (bone morphogenetic protein 4): (Larval:Days 7-13, RNA in situ) PMID:17948314
- fosb (FosB proto-oncogene, AP-1 transcription factor subunit): (Larval:Day 4, RNA in situ) PMID:36077499
- edar (ectodysplasin A receptor): (Larval:Days 21-29, RNA in situ) PMID:18833299
- sox9a (SRY-box transcription factor 9a): (Larval:Days 14-20, RT-PCR) PMID:17948314
- chrd (chordin): (Larval:Days 7-13, RNA in situ) PMID:17948314
- sod3b (superoxide dismutase 3, extracellular b): (Adult, RT-PCR) PMID:33476796
- bmp2b (bone morphogenetic protein 2b): (Larval:Days 21-29, RNA in situ) PMID:18833299

Further genes annotated to more specific terms (1):
- adamts9 (ADAM metallopeptidase with thrombospondin type 1 motif, 9)

Structure: caudal fin lepidotrichium
Lepidotrichium which is part of the caudal fin.
Identifier: ZFA:0001550
Synonyms: caudal fin lepidotrichia; caudal fin ray
Parent terms: is a lepidotrichium; part of caudal fin skeleton
Child terms with annotated genes: branched caudal fin ray (1)
